Cell type: Lymphatic endothelial cell, Lung, Lung Adenocarcinoma
Species: Homo sapiens
Database: CellMarker 2.0
Cell Ontology: CL:0002138
Papers: Single-cell RNA sequencing reveals distinct tumor microenvironmental patterns in lung adenocarcinoma. Oncogene 2021 (PMID 34663877)
Tissue: Lung
Condition: Lung Adenocarcinoma

Marker genes (2):
- CCL21 (C-C motif chemokine ligand 21): experiment (PMID 34663877)
- PROX1 (prospero homeobox 1): experiment (PMID 34663877)
